microRNA: gga-miR-6599-3p
Species: Gallus gallus
Database: miRDB v6.0
Method: targets predicted by MirTarget, scored from 50 to 100; a score above 80 is most likely real

Predicted targets, score 80 to 90 (3):
REL, LRRC59, GPI

Predicted targets, score 90 to 100 (1):
- NOS2 (nitric oxide synthase 2)

Transcript models since retired from RefSeq, score 80 or more (1):
- XM_015283288
